Organism: Homo sapiens
Source: Gene Ontology annotations
Aspect: cellular component
Further genes annotated only to more specific terms: 381
Evidence codes: EXP inferred from experiment; IBA biological aspect of ancestor; IDA direct assay; IEA electronic annotation; IPI physical interaction; ISS sequence or structural similarity; NAS non-traceable author statement

Genes annotated directly (16):
- DLG1 (discs large MAGUK scaffold protein 1): located in, IDA PMID:23676497; IEA
- GRIN2A (glutamate ionotropic receptor NMDA type subunit 2A): located in, ISS (part of cell surface); IEA
- DLG4 (discs large MAGUK scaffold protein 4): located in, ISS (part of hippocampal neuron); IEA
- SYNJ1 (synaptojanin 1): located in, ISS (part of retina; part of brain) PMID:9428629
- SLC9A5 (solute carrier family 9 member A5): located in, EXP PMID:21551074; IEA
- ADAM10 (ADAM metallopeptidase domain 10): is active in, IBA | located in, IDA PMID:23676497; IEA
- GRIN1 (glutamate ionotropic receptor NMDA type subunit 1): located in, ISS; ISS (part of forebrain); IEA
- TMEM240 (transmembrane protein 240): is active in, IBA | located in, ISS; IEA
- SLC6A7 (solute carrier family 6 member 7): located in, EXP PMID:7651355; IEA
- GRIA1 (glutamate ionotropic receptor AMPA type subunit 1): located in, ISS (part of hippocampal neuron); IEA
- ITGA3 (integrin subunit alpha 3): located in, ISS (part of hippocampal neuron); IEA
- PNOC (prepronociceptin): is active in, IBA; IEA
- HIP1R (huntingtin interacting protein 1 related): located in, ISS PMID:12650982
- CHRNA2 (cholinergic receptor nicotinic alpha 2 subunit): located in, NAS PMID:18723036; IEA
- GRIN2B (glutamate ionotropic receptor NMDA type subunit 2B): located in, ISS (part of cell surface)
- GPHN (gephyrin): located in, IDA PMID:25025157; ISS; IEA

Genes annotated directly: located in, ISS; IEA (20):
CHRNA10 CHRNA3 CHRNA4 CHRNA5 CHRNA6 CHRNB2 CHRNB3 CHRNB4 CSPG5 DGKI FLRT3 KCNK1 LRP4 MTMR2 NINJ1 NLGN1 RIMS4 SLC1A7 SORCS3 SRPX2

Genes annotated directly: is active in, IBA (5):
AKAP9, PALM, PDE2A, SYDE1, SYDE2

Genes annotated directly: is active in, IEA (12):
PCDH9, OPRL1, GABRG3, ATG9A, NCAM2, CDH8, ITGB3, ACP4, RALA, ANO6, GHSR, NIPSNAP1

Genes annotated directly: located in, IEA (15):
- NDUFS7 (NADH:ubiquinone oxidoreductase core subunit S7)
- NAPA (NSF attachment protein alpha)
- NCSTN (nicastrin)
- CRYAB (crystallin alpha B)
- ENO2 (enolase 2)
- CNTNAP2 (contactin associated protein 2)
- CHRNA9 (cholinergic receptor nicotinic alpha 9 subunit)
- PRKCG (protein kinase C gamma)
- PSEN2 (presenilin 2)
- PSEN1 (presenilin 1)
- GABBR1 (gamma-aminobutyric acid type B receptor subunit 1)
- CFL1 (cofilin 1)
- GRIN3A (glutamate ionotropic receptor NMDA type subunit 3A)
- ITGB1 (integrin subunit beta 1)
- BAIAP2 (BAR/IMD domain containing adaptor protein 2)

Shown not to apply (1):
- APP (amyloid beta precursor protein): colocalizes with, IDA PMID:17308309

Complexes and other annotated entities (1):
- Amyloid-beta protein 42 oligomeric complex: colocalizes with, IPI with UniProtKB:P35439 (part of forebrain) PMID:17308309

GO term: synaptic membrane
A specialized area of membrane on either the presynaptic or the postsynaptic side of a synapse, the junction between a nerve fiber of one neuron and another neuron or muscle fiber or glial cell.
Identifier: GO:0097060
Parent terms: is a plasma membrane region; part of synapse
Child terms with annotated genes: dendritic spine membrane (19); presynaptic membrane (188); postsynaptic membrane (315); presynaptic active zone membrane (37); presynaptic endocytic zone membrane (8); extrinsic component of synaptic membrane (17); postsynaptic specialization membrane (155)
